Organism: Homo sapiens
Source: Harmonizome dataset CTD Gene-Disease Associations
Set type: disease
Association: gene-disease associations by manual literature curation
Measurement: association by literature curation

Genes (442):
TTPA, NIPBL, GADD45A, TNF, IL6, CAT, ABCC1, CASP3, DDIT3, GSTP1, BAX, GSTM1, ABCC3, BCL2L1, BCL2, HMOX1, HSPD1, ABCC2, CASP9, CYP3A4, VEGFA, JUN, ABCB1, CYP2E1, IL1B,
CASP8, FAS, FOS, IL10, CCL2, ALDH1A1, NOS3, CD74, IFNG, AKT1, CDKN1A, IL1A, NOS2, SLC22A5, CXCL8, SOD2, CYP1A1, LCN2, CTSB, MAPK3, NRP1, MDM2, ATM, CD14, HSPA1A,
CDH1, POR, CTSD, GSR, SLC22A6, MAPK8, CP, VCAM1, TP53, GCLM, CYP1A2, NFKB1, STAT3, TNFRSF1A, APAF1, EPO, CYP2C9, SLC22A7, RAC1, NGF, HAVCR1, ICAM1, BAD, RELA, STAT1,
PARP1, MAPK1, FASLG, TGFB2, MCL1, CASP7, XIAP, EGFR, S100A4, ABCG2, NR3C1, ATF4, B2M, C1QA, CXCL10, HSPA5, BID, FLT1, SLC22A8, CTSL, CYP2C8, FN1, MAPK14, PRNP, G6PC1,
EGR1, MT2A, BIRC3, CCND1, COL18A1, GSTT1, THBS1, HERPUD1, ANXA5, CTNNB1, CYP3A5, CFLAR, SPP1, CCN1, CLU, CEBPB, HSPA1B, EIF4EBP1, NQO1, SGK1, NUPR1, TGFB1, TNFSF10, UNG, GSTA1,
ZFP36L2, ATP1A1, HSF1, RACK1, IER5, SP1, BTG2, ID2, BUB3, C3, SLC1A2, BTG3, PMAIP1, EGF, CYCS, UCP2, GSTA2, APP, MYC, AIFM1, GCLC, TNFRSF10B, SERPINE1, SOD1, TXNRD1,
HIF1A, CDK2, CASP1, MVP, PGD, IL2, UGT1A1, EDN1, ABCA1, KLF6, LOX, AQP2, KIF3A, GPX1, NFE2L2, PTGS2, PPARA, AGT, CALR, SLC22A2, PLA2G4A, HSPA8, TYMP, IL4, GPX2,
TIMP1, EPHX2, GJA1, XDH, NPPB, NFKBIA, BCL2L11, STIP1, BIRC2, SLC7A11, DNMT1, CCNB2, UGDH, CYC1, CYP1B1, ABCC5, DUSP1, BAK1, COL1A1, SAT1, BIN1, HSPB1, GSTO1, MARCKS, NCF2,
VDAC1, PPIB, E2F3, SLC7A7, XBP1, CASP10, E2F1, ERBB2, IL12A, IGFBP1, IFI30, MGMT, MAPK9, COL4A2, CCNA2, NDUFB7, NR1I2, CYP2D6, EPHX1, KL, BTG1, GSN, HMGB2, PSME1, IRF9,
COL1A2, CSF2, ATF3, ALDH2, PRKCD, ZBTB16, NOX4, IFRD1, BACH1, MPO, ABCC4, RPL36, BDNF, GSTA4, GPX4, HSPE1, MT1A, DNAJB1, CASP4, CASP12, ALB, CTH, ANGPT1, BMP4, GSK3B,
GSTZ1, MAP2K4, CXCL1, ACIN1, NFAT5, SPARC, MAP2K1, MAP2K3, TNNI3, CES2, TXN2, HNRNPA2B1, CCN2, CASP2, BCAT1, RPL6, HSPA9, TGFBR2, GAPDH, GDF15, H2AX, BNIP3, G6PD, LDHA, TNFAIP3,
CASP6, STMN1, S100A8, ITGB1, ETS2, CDKN1B, CIDEB, VIM, NPPA, RHOA, TAP1, TGFA, NFKBIZ, ATP5F1A, CYP4A11, KCNH2, CCNG1, CCNB1, NDUFS8, SRXN1, RB1, UBC, CCND3, HMMR, EIF2A,
CDK4, PDIA4, CHEK2, EDNRB, IL1RN, CFB, SARS1, BNIP3L, RAD50, MAOA, HSP90B1, ADAMTS1, NTF3, RAB8B, PLAC8, CCNE1, TUBA1A, CAPN2, SLC12A1, GJB2, CRYAB, SNCA, PTGS1, IKBKB, ABCG1,
GPNMB, FOSL2, MAP1LC3A, SLC12A3, TPMT, COL4A1, CD151, SSR3, HGF, CALM1, NR1I3, MAPT, BSCL2, ACTB, GUSB, PSAT1, PRKAA1, BAG3, CAV1, SRSF3, TF, SCARB1, MAP3K5, IL12B, CD44,
FABP3, TIMP2, DNAJA1, MMP3, RAD23A, COTL1, CACYBP, FADD, SQSTM1, FOSL1, SLC11A2, FCGR2A, EIF3A, FSCN1, AK3, BMP1, HSP90AA1, DIABLO, PDHB, EIF3B, GFAP, CKB, PPARG, CREM, ELOVL6,
F2, AKR7A3, CSAD, PGM1, CDK5, NAT1, EIF2AK1, EMP3, GLDC, PSMB10, SRGN, DNAJB9, RAF1, PSMA5, LMNA, RHOT2, AURKA, EIF2S1, EIF2AK3, RPS26P47, MAP1LC3B, CDH2, CASR, PIGA, GSTM2,
TMSB4X, BCL2L2, ITGB2, HMGB1, PRLR, GSTA3, CALD1, IFIT2, BIRC5, CRP, MELK, OAT, SOD3, P4HA1, TRAF2, RBM3, CSNK1A1, FOXO3, FDFT1, MMP1, DHFR, SLC2A2, MT1G, JUNB, EGR2,
PRDX2, CD36, TUBB, TJP1, TOP2A, SULT1A1, S100A9, CALB1, WARS1, CREBBP, APOE, TLR4, MEP1B, DFFA, PC, NCOA3, RPS6

Set: Hearing Disorders
Link: http://ctdbase.org/detail.go?type=disease&acc=MESH:D006311
